MP_KIDNEY_FAILURE
Mus musculus, MSigDB 2026.2.Mm, Mammalian Phenotype Ontology

failure of the kidneys to adequately filter toxins and waste products from the blood; classified as acute (as in acute kidney injury) or chronic (as in chronic kidney disease); a number of other diseases or health problems may cause either form of renal failure to occur

Exact source: MP:0003606

Members (47):
Actn4, Agxt, Aprt, Aqp11, Arhgdia, Bcl2, Bicc1, C3, Ccni, Cd151, Cd2ap, Cdkn1a, Col4a3, Col4a4, Dnase1, Fas, Glis2, Gne, Grhpr, Hmox1, Invs, Lama5, Lamc1, Magi2, Mdk,
Mocos, Mocs2, Mpv17, Nos3, Nphs2, Pax2, Pik3c2a, Pkd1, Pkd2, Pou3f3, Ptgs2, Ptprc, Rrm2b, Slc12a1, Tal1, Tns1, Txnip, Umod, Wnt4, Wt1, Wwtr1, Xdh
